inner mesenchymal layer of primitive bladder
Mus musculus, Alliance of Genome Resources curated wild-type expression

The inner mesenchymal layer of primitive bladder (impbl) (syn: suburothelial mesenchyme of primitive bladder) (TS:20-TS:21) is the inner zone of mesenchyme of the primitive bladder, immediately adjacent to the urothelium of primitive bladder. From TS:20 is marked by high levels of expression of Gli2 and Bmp4 and moderate levels of Gli1 and Ptch1 and from TS:21 is marked by high levels of Gli1, Gli2, Ptch1 and Bmp4. Does not contain smooth muscle cells and therefore does not express smooth muscle actins (alpha-actin and gamma-actin) or smooth muscle myosins (myosin heavy chain). Becomes the lamina propria of bladder (TS:22-TS:28).

Identifier: EMAPA:36088
Parent terms: part of mesenchymal layer of primitive bladder
Aspect: anatomical structure

Genes expressed here (5):
- Bmp4 (bone morphogenetic protein 4): (TS20, RT-PCR) PMID:20013655; (TS21, RT-PCR) PMID:20013655
- Gli1 (GLI-Kruppel family member GLI1): (TS21, RT-PCR) PMID:20013655; (TS20, RT-PCR) PMID:20013655
- Ptch1 (patched 1): (TS21, RT-PCR) PMID:20013655; (TS20, RT-PCR) PMID:20013655
- Srf (serum response factor): (TS20, RT-PCR) PMID:20013655; (TS21, RT-PCR) PMID:20013655
- Tgfb1 (transforming growth factor, beta 1): (TS20, RT-PCR) PMID:20013655; (TS21, RT-PCR) PMID:20013655
